abnormal protein localization to nucleus during meiosis
Schizosaccharomyces pombe, PomBase single-locus phenotype annotations

A cell phenotype in which the localization of a protein to the nucleus is abnormal during one or both meiotic nuclear divisions.

Identifier: FYPO:0002957
Synonyms: abnormal protein localisation to nucleus during meiosis; abnormal protein localization to nucleus during meiotic nuclear division
Parent terms: is a abnormal protein localization to nucleus
Child terms with annotated genes: abnormal protein localization to linear element (6); decreased protein localization to subtelomeric heterochromatin during horsetail movement (1)

Genes whose perturbation gives this phenotype (1):
- rec10 (meiotic recombination protein Rec10): rec10-216 (amino_acid_mutation, Not assayed or wild type, microscopy) PMID:28469148; rec10-109 (amino_acid_mutation, Not assayed or wild type, microscopy) PMID:28469148; rec10-144 (amino_acid_mutation, Not assayed or wild type, microscopy) PMID:28469148

Further genes annotated to more specific terms (6):
rec27 rec25 rec8 mug20 taz1 pli1
